Compounds and their targets, DGIdb
Organism: Homo sapiens

A192621: EDNRB (inhibitor; GuideToPharmacology)
RO 46-8443: EDNRB (inhibitor; GuideToPharmacology)
BQ788: EDNRB (inhibitor; GuideToPharmacology, TTD)
A-395: EED (inhibitor; GuideToPharmacology)
AZ14117230: EED (inhibitor; GuideToPharmacology)
POCIREDIR: EED (modulator; GuideToPharmacology)
MAK683: EED (modulator; GuideToPharmacology, TTD); ARID1A (JAX-CKB)
SPARSOMYCIN: EEF1A1 (DTC)
LACTIMIDOMYCIN: EEF2 (DTC)
OPORTUZUMAB MONATOX: EEF2 (TdgClinicalTrial); EPCAM (binder; ChEMBL, TTD, TdgClinicalTrial)
RESIMMUNE: EEF2 (inhibitor; ChEMBL); CD3E (binder; ChEMBL, TTD)
LMB-100: EEF2 (negative modulator; ChEMBL); MSLN (binder; ChEMBL); CD274 (JAX-CKB)
COMPOUND 34 [PMID: 20189382]: EEF2K (inhibitor; GuideToPharmacology)
SEPHB4-HSA: EFNB2 (inhibitor; ChEMBL)
EPIDERMAL GROWTH FACTOR: EGF (TTD); EGFR (TTD)
Anti-EGFL7: EGFL7 (TTD)
ANTI-EGFL7: EGFL7 (TdgClinicalTrial)
CYTOREDUCTIVE SURGERY: EGFR (CIViC)
HYPERTHERMIC INTRAPERITONEAL CHEMOTHERAPY: EGFR (CIViC)
ANTI-PD1 MONOCLONAL ANTIBODY: EGFR (CIViC)
TETRAHYDROAPLYSULPHURIN-1: EGFR (DTC)
GRACILIN J: EGFR (DTC)
3'-NORSPONGIOLACTONE: EGFR (DTC)
GRACILIN A: EGFR (DTC)
PD-168393: EGFR (DTC); BMX (DTC)
NSC-56452: EGFR (DTC); CYP2D6 (DTC); CYP2C19 (DTC)
TGFα: EGFR (GuideToPharmacology)
EGF: EGFR (GuideToPharmacology)
EPIGEN: EGFR (GuideToPharmacology)
AMPHIREGULIN: EGFR (GuideToPharmacology)
HB-EGF: EGFR (GuideToPharmacology); ERBB4 (GuideToPharmacology)
EPIREGULIN: EGFR (GuideToPharmacology); ERBB4 (GuideToPharmacology)
Alkylating Agents: EGFR (PharmGKB); ESR1 (PharmGKB)
topoisomerase I inhibitors: EGFR (PharmGKB); SLFN11 (PharmGKB)
Pyrrolo[2,3-d]pyrimidine derivative 24: EGFR (TTD)
PF-05230907: EGFR (TTD)
ANTI-EGFR MONOCLONAL ANTIBODY SYN004: EGFR (TTD)
HEGF: EGFR (TTD)
CART-EGFR: EGFR (TTD)
CETUXIMAB SAROTALOCAN SODIUM: EGFR (TTD)
